negative regulation of epithelial cell proliferation
Rattus norvegicus, Gene Ontology annotations

Any process that stops, prevents or reduces the rate or extent of epithelial cell proliferation.

Identifier: GO:0050680
Synonyms: down regulation of epithelial cell proliferation; down-regulation of epithelial cell proliferation; downregulation of epithelial cell proliferation
Parent terms: is a negative regulation of cell population proliferation; is a regulation of epithelial cell proliferation
Regulates: negatively regulates epithelial cell proliferation
Child terms with annotated genes: negative regulation of endothelial cell proliferation (83); negative regulation of keratinocyte proliferation (17); negative regulation of mammary gland epithelial cell proliferation (7); negative regulation of epithelial cell proliferation involved in prostate gland development (7); negative regulation of synoviocyte proliferation (1); negative regulation of sebum secreting cell proliferation (1); negative regulation of cholangiocyte proliferation (1); negative regulation of thyroid gland epithelial cell proliferation (6); negative regulation of type B pancreatic cell proliferation (2); negative regulation of hepatocyte proliferation (6); negative regulation of epithelial cell proliferation involved in lung morphogenesis (1)
Aspect: biological process
Evidence codes: IDA direct assay; IEA electronic annotation; IMP mutant phenotype; ISO sequence orthology; ISS sequence or structural similarity

Genes annotated directly (24):
- Jund (JunD proto-oncogene, AP-1 transcription factor subunit): involved in, IMP PMID:12198703
- Esr2 (estrogen receptor 2): acts upstream of or within, ISO | involved in, IDA PMID:12370428
- Wfdc1 (WAP four-disulfide core domain 1): involved in, IMP PMID:7665628
- Fgfr2 (fibroblast growth factor receptor 2): involved in, IDA PMID:9537256
- Nupr1 (nuclear protein 1, transcriptional regulator): involved in, ISS; IEA
- Suz12 (SUZ12 polycomb repressive complex 2 subunit): involved in, IMP PMID:23192652
- Mir29b2 (microRNA 29b-2): involved in, IDA (occurs in intestine) PMID:23904268
- Ptn (pleiotrophin): involved in, IDA PMID:8812110
- Men1 (menin 1): involved in, IMP PMID:15054094
- Rgn (regucalcin): involved in, IDA PMID:16142398
- Npm1 (nucleophosmin 1): involved in, IMP PMID:15872011
- Tgfb1 (transforming growth factor, beta 1): involved in, IDA PMID:15192047; IEA; ISO
- Ahr (aryl hydrocarbon receptor): involved in, IMP PMID:17952121
- Mir29b-3 (microRNA mir-29b-3): involved in, IDA (occurs in intestine) PMID:23904268
- Mir29b1 (microRNA 29b-1): involved in, IDA (occurs in intestine) PMID:23904268
- Atf2 (activating transcription factor 2): involved in, IMP PMID:20181929
- Sox9 (SRY-box transcription factor 9): acts upstream of or within, ISO | involved in, ISS
- Tmigd1 (transmembrane and immunoglobulin domain containing 1): acts upstream of or within, ISO | involved in, IEA
- Isl1 (ISL LIM homeobox 1): involved in, IMP (occurs in epicardium) PMID:23270756
- Mir222 (microRNA 222): involved in, IDA PMID:21737690
- Celf1 (CUGBP, Elav-like family member 1): involved in, IMP PMID:21737690
- Rida (reactive intermediate imine deaminase A): involved in, IMP PMID:11577990
- Dab2 (DAB adaptor protein 2): involved in, IDA PMID:9681506
- Tsc2 (TSC complex subunit 2): involved in, IDA PMID:14612383

Genes annotated directly: acts upstream of or within, ISO (32):
- Wnt10b (Wnt family member 10B)
- Wnt5a (Wnt family member 5A)
- Ift172 (intraflagellar transport 172)
- Nkx2-8 (NK2 homeobox 8)
- Gpc3 (glypican 3)
- Marveld3 (MARVEL domain containing 3)
- Ift74 (intraflagellar transport 74)
- Ift122 (intraflagellar transport 122)
- Fgfr3 (fibroblast growth factor receptor 3)
- Ptch1 (patched 1)
- Ift52 (intraflagellar transport 52)
- Pax6 (paired box 6)
- Ift80 (intraflagellar transport 80)
- Cdkn1b (cyclin-dependent kinase inhibitor 1B)
- Cdh1 (cadherin 1)
- Sav1 (salvador family WW domain containing protein 1)
- Dlg1 (discs large MAGUK scaffold protein 1)
- Lrp6 (LDL receptor related protein 6)
- Ppard (peroxisome proliferator-activated receptor delta)
- Bmp4 (bone morphogenetic protein 4)
- Pten (phosphatase and tensin homolog)
- Apc (APC regulator of WNT signaling pathway)
- Gkn3 (gastrokine 3)
- Lims2 (LIM zinc finger domain containing 2)
- Ift57 (intraflagellar transport 57)
- Ift88 (intraflagellar transport 88)
- Gas1 (growth arrest-specific 1)
- A4gnt (alpha-1,4-N-acetylglucosaminyltransferase)
- Rb1 (RB transcriptional corepressor 1)
- Nkx3-1 (NK3 homeobox 1)
- Ar (androgen receptor)
- Lims1 (LIM zinc finger domain containing 1)

Genes annotated directly: involved in, ISO (12):
- B2m (beta-2 microglobulin)
- Cdc73 (cell division cycle 73)
- Cdkn1c (cyclin-dependent kinase inhibitor 1C)
- Cdkn2b (cyclin-dependent kinase inhibitor 2B)
- Maged1 (MAGE family member D1)
- Mcc (MCC regulator of WNT signaling pathway)
- Mef2c (myocyte enhancer factor 2C)
- Mtss1 (MTSS I-BAR domain containing 1)
- Nlrc3 (NLR family, CARD domain containing 3)
- Sfrp1 (secreted frizzled-related protein 1)
- Tgfbr3 (transforming growth factor beta receptor 3)
- Tinf2 (TERF1 interacting nuclear factor 2)

Genes annotated directly: involved in, IEA; ISO (8):
Sfrp2, Eppk1, Runx3, Pex2, Dusp10, Dsc1, Cdk6, Gdf5

Genes annotated directly: involved in, ISS; ISO (5):
Aqp11, Dab2ip, Hpn, Krt4, Tgfb2

Further genes annotated to more specific terms (117):
- Acvrl1 (activin A receptor like type 1)
- Ager (advanced glycosylation end product-specific receptor)
- Aimp1 (aminoacyl tRNA synthetase complex-interacting multifunctional protein 1)
- Alox5 (arachidonate 5-lipoxygenase)
- Apoe (apolipoprotein E)
- Apoh (apolipoprotein H)
- Atoh8 (atonal bHLH transcription factor 8)
- Atp5f1a (ATP synthase F1 subunit alpha)
- Atp5if1 (ATP synthase inhibitory factor subunit 1)
- Brca2 (BRCA2, DNA repair associated)
- Cask (calcium/calmodulin dependent serine protein kinase)
- Cav1 (caveolin 1)
- Cav2 (caveolin 2)
- Ccl2 (C-C motif chemokine ligand 2)
- Cd109 (CD109 molecule)
- Cdkn2a (cyclin-dependent kinase inhibitor 2A)
- Ceacam1 (CEA cell adhesion molecule 1)
- Cnmd (chondromodulin)
- Col4a3 (collagen type IV alpha 3 chain)
- Cpb2 (carboxypeptidase B2)
- Ctsl (cathepsin L)
- Cxcr3 (C-X-C motif chemokine receptor 3)
- Dlk1 (delta like non-canonical Notch ligand 1)
- Dll4 (delta like canonical Notch ligand 4)
- Eaf2 (ELL associated factor 2)
- Efnb2 (ephrin B2)
- Eng (endoglin)
- Etv4 (ETS variant transcription factor 4)
- Flt1 (Fms related receptor tyrosine kinase 1)
- Gata3 (GATA binding protein 3)
- Gata6 (GATA binding protein 6)
- Gdf2 (growth differentiation factor 2)
- Ghrl (ghrelin and obestatin prepropeptide)
- Gja1 (gap junction protein, alpha 1)
- Il12a (interleukin 12A)
- Il12b (interleukin 12B)
- Intu (inturned planar cell polarity protein)
- Kdf1 (keratinocyte differentiation factor 1)
- Klf9 (KLF transcription factor 9)
- Krit1 (KRIT1, ankyrin repeat containing)
- Med1 (mediator complex subunit 1)
- Mir1 (microRNA 1)
- Mir125b1 (microRNA 125b-1)
- Mir125b2 (microRNA 125b-2)
- Mir126a (microRNA 126a)
- Mir129-1 (microRNA 129-1)
- Mir129-2 (microRNA 129-2)
- Mir132 (microRNA 132)
- Mir133b (microRNA 133b)
- Mir146a (microRNA 146a)
- Mir152 (microRNA 152)
- Mir15b (microRNA 15b)
- Mir16-2 (microRNA 16-2)
- Mir181c (microRNA 181c)
- Mir193 (microRNA 193)
- Mir193a (microRNA 193a)
- Mir205 (microRNA 205)
- Mir20b (microRNA 20b)
- Mir21 (microRNA 21)
- Mir22 (microRNA 22)
- Mir24-1 (microRNA 24-1)
- Mir24-2 (microRNA 24-2)
- Mir26a1 (microRNA 26a-1)
- Mir28 (microRNA 28)
- Mir290 (microRNA 290)
- Mir296 (microRNA 296)
- Mir297 (microRNA 297)
- Mir30b (microRNA 30b)
- Mir30e (microRNA 30e)
- Mir322 (microRNA 322)
- Mir322-2 (microRNA mir-322-2)
- Mir342 (microRNA 342)
- Mir34a (microRNA 34a)
- Mir361 (microRNA 361)
- Mir410 (microRNA 410)
- Mir487b (microRNA 487b)
- Mir494 (microRNA 494)
- Mir497 (microRNA 497)
- Mir503 (microRNA 503)
- Mir503-2 (microRNA mir-503-2)
- Mir98 (microRNA 98)
- Mmrn2 (multimerin 2)
- Nf1 (neurofibromin 1)
- Nfib (nuclear factor I/B)
- Ngfr (nerve growth factor receptor)
- Nppb (natriuretic peptide B)
- Nr2f2 (nuclear receptor subfamily 2, group F, member 2)
- Pdcd10 (programmed cell death 10)
- Phb2 (prohibitin 2)
- Pparg (peroxisome proliferator-activated receptor gamma)
- Prl (prolactin)
- Ptprk (protein tyrosine phosphatase, receptor type, K)
- Ptprm (protein tyrosine phosphatase, receptor type, M)
- Rap1gap (Rap1 GTPase-activating protein)
- Rgcc (regulator of cell cycle)
- Robo1 (roundabout guidance receptor 1)
- Serpina3c (serine (or cysteine) proteinase inhibitor, clade A, member 3C)
- Serpinf1 (serpin family F member 1)
- Sfn (stratifin)
- Slurp1 (secreted Ly6/Plaur domain containing 1)
- Smo (smoothened, frizzled class receptor)
- Snai2 (snail family transcriptional repressor 2)
- Sparc (secreted protein acidic and cysteine rich)
- Stat1 (signal transducer and activator of transcription 1)
- Stat4 (signal transducer and activator of transcription 4)
- Stk11 (serine/threonine kinase 11)
- Sulf1 (sulfatase 1)
- Synj2bp (synaptojanin 2 binding protein)
- Tgfbr1 (transforming growth factor, beta receptor 1)
- Thbs1 (thrombospondin 1)
- Tnf (tumor necrosis factor)
- Tnmd (tenomodulin)
- Vash1 (vasohibin 1)
- Vdr (vitamin D receptor)
- Wdr13 (WD repeat domain 13)
- Wdr77 (WD repeat domain 77)
- Zfas1 (ZNFX1 antisense RNA 1)
